molybdenum cofactor deficiency type B
Mus musculus, Rat Genome Database disease ontology annotations

A molybdenum cofactor deficiency that has material basis in homozygous or compound heterozygous mutation in the MOCS2 gene on chromosome 5q11.

Identifier: DOID:0111163
Synonyms: combined deficiency of sulfite oxidase, xanthine dehydrogenase and aldehyde oxidase type B; MOCODB; MOCODB1; MOCOD type B; MOCS2-RELATED CONDITION; MOLYBDENUM COFACTOR DEFICIENCY B1
Parent terms: is a molybdenum cofactor deficiency
Evidence codes: IAGP association of genotype and phenotype; ISO sequence orthology

Genes annotated directly (2):
- Mocs1 (molybdenum cofactor synthesis 1): ISO from ClinVar PMID:25741868
- Mocs2 (molybdenum cofactor synthesis 2): IAGP from MouseDO; ISO from CTD; ISO from OMIM; 1 more
